PMC6691976 F1
Homo sapiens, Enrichr library PFOCR Pathways 2023

Study: PMC6691976
Set type: genes read from a pathway figure of a published paper
Resource: https://pfocr.wikipathways.org/

Genes (11):
CD28 CPT2 FABP4 FABP5 FASN HMGCR LDHA MYC PDK1 RHEB TRAF6
